GO term: host cell periplasmic space
Species: Pseudomonas aeruginosa PAO1
Database: Gene Ontology annotations
Description: The region between the inner (cytoplasmic) and outer host membrane (Gram-negative Bacteria) or inner host membrane and host cell wall (Fungi).
Identifier: GO:0044229
Parent terms: is a host cell part
Aspect: cellular component
Evidence codes: EXP inferred from experiment; IEA electronic annotation

Genes annotated directly (1):
- PA0260 (hypothetical protein): located in, EXP PMID:31231326; IEA
